Organism: Caenorhabditis elegans
Source: WormEnrichr library GO Cellular Component AutoRIF Predicted zscore
Set type: genes predicted for the term from their co-expression with genes already linked to it

Genes (200):
adr-1, alg-2, ama-1, ani-1, apc-1, apc-17, apr-1, arid-1, aspm-1, athp-2, atm-1, attf-2, attf-3, B0511.12, bet-2, bltp-2, bmk-1, C01G6.3, C41D11.3, cam-1, capg-1, cbp-1, ccar-1, ccr-4, cdc-25.2,
cdc-5L, cdh-4, cdl-1, cec-5, ced-9, cfim-2, cfp-1, chd-3, chd-7, cip-2A, citk-1, citk-2, cls-3, cmtr-1, cnt-2, coh-1, cpsf-1, ctr-9, cyk-4, dcap-2, ddx-17, dpy-21, dpy-28, dsh-2, edc-4,
efl-1, efn-4, emb-5, ergo-1, evl-14, F12F6.1, F16B12.6, F28H6.4, F46H5.4, F54B3.1, fnip-2, gei-4, gei-6, gei-8, gon-4, gsox-1, hcf-1, hcp-1, hcp-6, him-1, hmp-2, hrpr-1, hrpu-1, hsr-9, icp-1,
inx-3, isw-1, jmjd-2, kle-2, lag-1, let-363, let-418, let-526, let-711, let-765, lex-1, lin-13, lin-35, lin-36, lin-38, mab-20, magu-1, mcd-1, mcm-2, mcm-3, mcm-4, mcm-7, mel-28, mep-1, mes-4,
mig-38, mrck-1, mtm-3, nfi-1, npp-10, npp-21, npp-3, npp-6, npp-8, nrde-3, nurf-1, pbrm-1, pcmd-1, pfs-2, phf-10, pig-1, pole-1, ppm-1.D, pqe-1, pqn-20, pqn-59, pqn-65, pqn-87, prp-8, rad-54.L2,
rbr-2, rgr-1, rif-1.1, rig-4, rnr-1, rpb-2, sam-10, sas-1, sax-2, sax-7, scc-1, scc-2, scc-3, sdc-1, sdc-3, set-16, sftb-1, sin-3, smc-3, smc-4, smk-1, smrd-1, snf-6, snrp-200, soap-1,
sop-2, sop-3, spat-3, spin-4, spr-4, spt-5, src-1, srgp-1, ssl-1, sumv-1, sur-2, swsn-2.2, swsn-4, swsn-7, T16G12.6, T24B8.7, taf-1, tam-1, tba-1, teg-4, ten-1, tim-1, tlk-1, tmem-131, top-2,
tra-2, trcs-2, tres-1, trpp-9, trr-1, tsct-2, ubq-1, ubr-5, ulp-2, unc-40, unc-71, vab-1, W04A8.6, wnk-1, xpo-1, Y116A8C.9, Y119C1A.1, Y38C1BA.1, Y48G1C.8, Y50D7A.8, Y67H2A.10, Y77E11A.7, Y79H2A.3, zen-4, zyg-9

Set: DNA-directed RNA polymerase I complex (GO:0005736)
